Pathway: thymine degradation
Species: Homo sapiens
Database: HumanCyc, ConsensusPathDB

Genes (3):
- DPYD (dihydropyrimidine dehydrogenase)
- DPYS (dihydropyrimidinase)
- UPB1 (beta-ureidopropionase 1)
